Organism: Homo sapiens
Source: Rat Genome Database disease ontology annotations
Evidence codes: EXP inferred from experiment; IAGP association of genotype and phenotype

Genes annotated directly (3):
- MAK (male germ cell associated kinase): IAGP from ClinVar PMID:25741868
- SERPING1 (serpin family G member 1): EXP from CTD PMID:15806011; IAGP from ClinVar; IAGP from OMIM; 22 more
- C1S (complement C1s): EXP from CTD PMID:3184114

Disease: hereditary angioedema 1
A hereditrary angioedema characterized by episodic local subcutaneous edema and submucosal edema involving the upper respiratory and gastrointestinal tracts and that has material basis in heterozygous mutation in the C1 inhibitor gene (C1NH, SERPING1) on chromosome 11q.12.1.
Identifier: DOID:0080939
Synonyms: deficiency of C1 esterase inhibitor; HAE1; hereditary angioedema, autosomal recessive; hereditary angioedema type 1; hereditary angioedema type I; HEREDITARY ANGIOEDEMA WITH C1INH DEFICIENCY
Parent terms: is a autosomal recessive disease; is a C1 inhibitor deficiency; is a hereditary angioedema
